CCDC169-SOHLH2 (CCDC169-SOHLH2 readthrough)
Homo sapiens, ChEA3 tissue library, circulatory

Content: genes co-expressed with the factor in samples of this tissue

Co-expressed genes (300):
RPL18AP7 HMGB1P48 AD000091.3 CELA3A RPL23AP29 RPS7P13 RP11-321L2.3 OSTCP6 COX6A1P3 THAP12P5 USP8P1 OXT XXBAC-BPGBPG24O18.1 RP11-486M3.2 HNRNPA1P73 HMGN2P19 MED28P8 AP000275.64 OR4F4 RP11-429P7.1 RP11-170L3.7 HNRNPDLP2 RP11-812E19.5 ARL2BPP6 SEPTIN14P24
SDAD1P3 AC011998.2 AP000593.5 RP11-359P18.1 OR4F5 SEPTIN14P1 OR5AZ1P DSG4 CTC-523E23.10 CTB-1144G6.5 SPAG11A GLULP6 OR11K2P OR4F17 RP11-1084J3.1 AC073465.1 IGHV3-16 DNAJA1P1 RP11-552J9.9 FDPSP3 ABCD1P2 ERHP1 RNASEH1P2 HMGB1P26 MTND2P31
HMGB1P42 NLRP13 RBISP1 SEPTIN7P5 DUTP1 SEPTIN7P4 CYP51A1P1 AKAP17BP SDAD1P2 RP11-84C10.1 RP11-1021N1.1 RPL23AP85 RPF2P1 NPM1P28 RP11-142C4.4 RP11-77G22.2 ATP6V0E1P2 SLC25A5P4 RP11-156F23.2 ATP5MGP3 SUMO2P20 C14orf39 AC092573.2 RP11-760D2.13 C4orf50
RP3-455H14.1 UBE2NP1 KRT18P7 RP11-500M8.6 RP11-42O15.2 SORCS3 MDGA2 PAICSP3 HAUS1P2 MED15P7 RP11-400K9.2 RP11-573G6.2 C12orf56 TUBAP4 HMGN2P6 RP11-809H16.3 AP1B1P1 RP5-837M10.1 NANOGNB RP11-651P23.2 RP11-213G2.5 AC009263.2 PKD1L3 RPL21P71 TMPRSS15
SPCS2P3 NDUFAF4P2 RPL26P30 CTA-313A17.3 UBA52P3 RP11-90E9.1 RP11-1018J11.1 GRM5 RP11-449L13.2 RP11-136I13.1 EIF4EP5 OSTCP2 RP11-382N13.3 CTD-3145H4.1 CTD-2666L21.1 TSPAN1 LILRP1 GLRXP3 RP11-417L14.1 GNG5B RPLP0P7 TPTE2 ZP2 RPL7P56 RBMS2P1
RP11-144O23.8 ACSBG2 BCAP31P1 HNRNPA1P58 RP11-697N18.2 RP11-51L5.3 RP11-384C12.1 RPL5P33 RP11-1166P10.6 AC108039.1 ST13P12 RP11-665C16.1 RAB41 CD46P1 MAGOH3P RP11-448N11.2 PSMD8P1 RPS3AP14 ERICH6 RPS26P6 RP4-764D2.1 CNOT7P1 RP11-379B18.1 GLRA2 CLCN3P1
RPL13AP23 RP11-83M16.3 TBC1D26 RP11-254G11.1 GAPDHP76 ACRBP ST13P21 RPS7P5 CH17-39B16.1 TPTE NPM1P45 AF196972.4 H2AZP3 KRT18P37 RP11-477G18.2 RPL36P16 RPS3AP32 RPL3P12 RPL13AP17 PSMD12P1 RP11-1072C15.1 CTC-512J14.5 RP11-333A23.1 CLIC1P1 GYG1P1
RP13-926M18.1 ACTG1P20 RPS23P1 TRIM60P14 RP5-878I13.1 RP1-309K20.6 HNRNPKP2 KIF4B VDAC1P11 ATP8A2P3 RP11-173E2.1 GYG1P3 RP3-406A7.3 GAPDHP31 PRMT8 DCAF13P1 RP11-560B16.5 EEF1GP4 RP11-669B18.1 TPT1P14 SLC6A2 GPX6 AC105402.2 RP11-522B15.6 POU5F1P5
RP11-456J20.1 LYPLA1P3 SLC25A5P5 SNRPCP3 CTD-3131K8.1 PPIAP19 DENND10P1 ALDOAP1 MYL6P3 SLC25A5P8 RP11-278C7.1 ATP5MC2P1 RPL21P110 RP11-744K17.8 RP11-477G18.1 RRM2P3 FABP5P2 RP11-56B16.2 VPS26AP1 CTD-2410N18.1 RP11-407P15.1 SNX6P1 RPL7P22 YWHAZP5 RP11-1036F1.1
EEF1E1P1 ANKFN1 RP11-114F3.2 RPL7P24 PSAT1P1 RP11-447H19.1 RP11-195B21.3 GLRX3P2 RP11-1012A1.4 RP11-152C15.1 HSP90AB6P RP11-681N23.1 CLDN22 RP11-201K10.3 RPL21P111 GRAMD4P7 HSPA8P7 HNRNPA1P32 RP11-123M21.2 TUBBP6 EEF1A1P42 SUCLA2P1 ZNF214 RP13-228J13.5 PSMC1P11
RP11-766H1.1 RPS3P7 CTD-2161E19.1 ST13P10 YWHAZP4 TUBBP2 VDAC1P2 DPY19L2P4 AC002056.3 RP11-62J1.3 CFL1P6 WSCD2 SYT10 XRCC6P2 C16orf82 RP11-481K9.4 AC097523.1 RP3-522P13.1 SYF2P2 ST13P11 RP4-725G10.3 XAGE5 GAPDHP24 RP11-220D10.1 RP11-163G10.2
ATP5MC2P4 PRSS55 RP11-134K13.2 AC007229.3 RP11-318A15.7 SUMO1P4 FDPSP1 RP11-759L5.2 DBIL5P RP11-349N19.2 MYOZ3 AC096664.1 RP11-356M20.2 ST13P5 CACNG2 YTHDF2P1 AP000654.5 RP11-546B8.5 NPM1P34 RPS7P15 THEM5 RPL12P25 CTD-2158P22.4 STMN1P1 AP000866.1
